GO term: negative regulation of vitamin D biosynthetic process
Species: Canis lupus familiaris
Database: Gene Ontology annotations
Description: Any process that decreases the rate, frequency or extent of a vitamin D biosynthetic process. Vitamin D biosynthesis is the chemical reactions and pathways resulting in the formation of vitamin D, any of a group of related, fat-soluble compounds that are derived from delta-5,7 steroids and play a central role in calcium metabolism. Specific forms of vitamin D include calciferol (ergocalciferol; vitamin D2) and cholecalciferol (calciol; vitamin D3).
Identifier: GO:0010957
Parent terms: is a negative regulation of steroid biosynthetic process; is a negative regulation of vitamin metabolic process; is a regulation of vitamin D biosynthetic process
Regulates: negatively regulates vitamin D biosynthetic process
Aspect: biological process
Evidence codes: IEA electronic annotation

Genes annotated directly (2):
- SNAI1 (snail family transcriptional repressor 1): involved in, IEA
- SNAI2 (snail family transcriptional repressor 2): involved in, IEA
